Ossifying Fibroma
Homo sapiens, Enrichr library DisGeNET

Set type: genes associated with a disease
Resource: https://www.disgenet.org

Genes (9):
BGLAP, CD6, CDC73, GNAS, MDM2, RASAL1, RUNX2, YLPM1, ZC3HAV1
